Disease: Joubert syndrome 6
Species: Homo sapiens
Database: Rat Genome Database disease ontology annotations
Description: A Joubert syndrome that has material basis in homozygous or compound heterozygous mutation in the TMEM67 gene on chromosome 8q22.
Identifier: DOID:0111001
Synonyms: JBTS6
Parent terms: is a Joubert syndrome; is a ocular motility disease; is a kidney disease
Evidence codes: EXP inferred from experiment; IAGP association of genotype and phenotype; ISS sequence or structural similarity

Genes annotated directly (2):
- MCM8 (minichromosome maintenance 8 homologous recombination repair factor): IAGP from ClinVar PMID:25741868
- TMEM67 (transmembrane protein 67): EXP from CTD; IAGP from ClinVar; IAGP from OMIM; 21 more
